Organism: Rattus norvegicus
Source: Alliance of Genome Resources disease annotations
Evidence codes: IEA electronic annotation

Associated genes (59):
- Cat (catalase): marker via orthology, IEA based on CAT (Hsa)
- Il17a (interleukin 17A): implicated via orthology, IEA based on IL17A (Hsa)
- Cd40lg (CD40 ligand): implicated via orthology, IEA based on CD40LG (Hsa)
- RT1-Bb (RT1 class II, locus Bb): implicated via orthology, IEA based on HLA-DQB1 (Hsa)
- Btnl2 (butyrophilin-like 2): implicated via orthology, IEA based on BTNL2 (Hsa)
- RT1-CE11 (RT1 class I, locus CE11): implicated via orthology, IEA based on HLA-B (Hsa)
- Ctla4 (cytotoxic T-lymphocyte-associated protein 4): implicated via orthology, IEA based on CTLA4 (Hsa)
- Fkbp1b (FKBP prolyl isomerase 1B): implicated via orthology, IEA based on FKBP1B (Hsa)
- RT1-A2 (RT1 class Ia, locus A2): implicated via orthology, IEA based on HLA-B (Hsa)
- Adipoq (adiponectin, C1Q and collagen domain containing): marker via orthology, IEA based on ADIPOQ (Hsa)
- RT1-M2 (RT1 class Ib, locus M2): implicated via orthology, IEA based on HLA-B (Hsa)
- Dnmt1 (DNA methyltransferase 1): implicated via orthology, IEA based on DNMT1 (Hsa)
- Slc25a16 (solute carrier family 25 member 16): implicated via orthology, IEA based on LEU5 (Sce)
- C4a (complement C4A (Rodgers blood group)): implicated via orthology, IEA based on C4A (Hsa)
- Tshr (thyroid stimulating hormone receptor): implicated via orthology, IEA based on TSHR (Hsa)
- Il1b (interleukin 1 beta): implicated via orthology, IEA based on IL1B (Hsa)
- RT1-M10-ps4 (RT1 class I, locus M10, pseudogene 4): implicated via orthology, IEA based on HLA-B (Hsa)
- Ogg1 (8-oxoguanine DNA glycosylase): implicated via orthology, IEA based on OGG1 (Hsa)
- Igf1 (insulin-like growth factor 1): marker via orthology, IEA based on IGF1 (Hsa)
- Adrb2 (adrenoceptor beta 2): implicated via orthology, IEA based on ADRB2 (Hsa)
- RT1-CE2 (RT1 class I, locus CE2): implicated via orthology, IEA based on HLA-B (Hsa)
- Il10 (interleukin 10): marker via orthology, IEA based on IL10 (Hsa)
- Cyp1a1 (cytochrome P450, family 1, subfamily a, polypeptide 1): implicated via orthology, IEA based on CYP1A1 (Hsa)
- RT1-CE1 (RT1 class I, locus1): implicated via orthology, IEA based on HLA-B (Hsa)
- Ptpn22 (protein tyrosine phosphatase, non-receptor type 22): implicated via orthology, IEA based on PTPN22 (Hsa)
- Cd40 (CD40 molecule): implicated via orthology, IEA based on CD40 (Hsa)
- Tp53 (tumor protein p53): implicated via orthology, IEA based on TP53 (Hsa)
- RT1-Ba (RT1 class II, locus Ba): implicated via orthology, IEA based on HLA-DQA1 (Hsa)
- Lta (lymphotoxin alpha): implicated via orthology, IEA based on LTA (Hsa)
- C4b (complement C4B): implicated via orthology, IEA based on C4B (Hsa)
- Tnf (tumor necrosis factor): implicated via orthology, IEA based on TNF (Hsa)
- Mthfr (methylenetetrahydrofolate reductase): implicated via orthology, IEA based on MTHFR (Hsa)
- Gstp1 (glutathione S-transferase pi 1): implicated via orthology, IEA based on GSTP1 (Hsa)
- Il2 (interleukin 2): implicated via orthology, IEA based on IL2 (Hsa)
- Il6r (interleukin 6 receptor): marker via orthology, IEA based on IL6R (Hsa)
- Il18 (interleukin 18): marker via orthology, IEA based on IL18 (Hsa)
- RT1-Db1 (RT1 class II, locus Db1): implicated via orthology, IEA based on HLA-DRB3 (Hsa); IEA based on HLA-DRB1 (Hsa)
- Igf1r (insulin-like growth factor 1 receptor): marker via orthology, IEA based on IGF1R (Hsa)
- Il6 (interleukin 6): implicated via orthology, IEA based on IL6 (Hsa) | marker via orthology, IEA based on IL6 (Hsa)
- RT1-CE14 (RT1 class I, locus CE14): implicated via orthology, IEA based on HLA-B (Hsa)
- RT1-Db2 (RT1 class II, locus Db2): implicated via orthology, IEA based on HLA-DRB1 (Hsa); IEA based on HLA-DRB3 (Hsa)
- H2-m10.6l (histocompatibility 2, M region locus 10.6 like): implicated via orthology, IEA based on HLA-B (Hsa)
- RT1-A1 (RT1 class Ia, locus A1): implicated via orthology, IEA based on HLA-B (Hsa)
- RT1-S3 (RT1 class Ib, locus S3): implicated via orthology, IEA based on HLA-B (Hsa)
- Esr2 (estrogen receptor 2): implicated via orthology, IEA based on ESR2 (Hsa)
- Serpine1 (serpin family E member 1): implicated via orthology, IEA based on SERPINE1 (Hsa)
- Fas (Fas cell surface death receptor): marker via orthology, IEA based on FAS (Hsa)
- Tg (thyroglobulin): implicated via orthology, IEA based on TG (Hsa)
- Il13 (interleukin 13): implicated via orthology, IEA based on IL13 (Hsa)
- Il23r (interleukin 23 receptor): implicated via orthology, IEA based on IL23R (Hsa)
- Icam1 (intercellular adhesion molecule 1): implicated via orthology, IEA based on ICAM1 (Hsa)
- Vdr (vitamin D receptor): implicated via orthology, IEA based on VDR (Hsa)
- Il3 (interleukin 3): implicated via orthology, IEA based on IL3 (Hsa)
- Gc (vitamin D binding protein): implicated via orthology, IEA based on GC (Hsa)
- Vegfa (vascular endothelial growth factor A): implicated via orthology, IEA based on VEGFA (Hsa)
- Ifng (interferon gamma): implicated via orthology, IEA based on IFNG (Hsa)
- RT1-B (RT1 class II, locus B): implicated via orthology, IEA based on HLA-DQB1 (Hsa)
- RT1-CE16 (RT1 class I, locus CE16): implicated via orthology, IEA based on HLA-B (Hsa)
- Itgb3 (integrin subunit beta 3): marker via orthology, IEA based on ITGB3 (Hsa)

Further genes annotated to more specific terms (7):
- Ca1 (carbonic anhydrase 1)
- Ccl12 (C-C motif chemokine ligand 12)
- Ccl2 (C-C motif chemokine ligand 2)
- Il1a (interleukin 1 alpha)
- Il1rn (interleukin 1 receptor antagonist)
- Kif1a (kinesin family member 1A)
- Pparg (peroxisome proliferator-activated receptor gamma)

Disease: Graves' disease
An autoimmune disease of endocrine system that involves production of excessive amount of thyroid hormones, located in thyroid gland.
Identifier: DOID:12361
Synonyms: autoimmune hyperthyroidism; Basedow's disease; Basedow disease; Basedows disease; exophthalmic goiter; exophthalmic goiters
Parent terms: is a autoimmune disease of endocrine system; is a goiter; is a hyperthyroidism; is a orbital disease
Child terms with annotated genes: Graves ophthalmopathy (21)
